Organism: Homo sapiens
Source: miEAA, miRPathDB GO Biological process mature

microRNAs (26):
hsa-miR-100-5p, hsa-miR-101-3p, hsa-miR-126-3p, hsa-miR-133a-5p, hsa-miR-133b, hsa-miR-138-5p, hsa-miR-146a-5p, hsa-miR-15b-5p, hsa-miR-16-5p, hsa-miR-182-5p, hsa-miR-198, hsa-miR-200c-3p, hsa-miR-224-5p, hsa-miR-26a-5p, hsa-miR-30a-3p, hsa-miR-30a-5p, hsa-miR-34a-5p, hsa-miR-423-3p, hsa-miR-5003-5p, hsa-miR-543, hsa-miR-550a-3p, hsa-miR-582-5p, hsa-miR-625-3p, hsa-miR-652-3p, hsa-miR-744-5p,
hsa-miR-96-5p

microRNA set: response to temperature stimulus
